Organism: Homo sapiens
Source: CellMarker 2.0
Tissue: Skeletal muscle
Condition: normal

Marker genes (4):
- TNC (tenascin C): experiment (PMID 30922843)
- COL1A1 (collagen type I alpha 1 chain): experiment (PMID 30922843)
- SCX (scleraxis bHLH transcription factor): experiment (PMID 30922843)
- TNMD (tenomodulin): experiment (PMID 30922843)

Cell type: Sex+ Cell, Skeletal muscle
Papers: High-Dimensional Single-Cell Cartography Reveals Novel Skeletal Muscle-Resident Cell Populations. Molecular cell 2019 (PMID 30922843)
